fumarate metabolic process
Drosophila melanogaster, Gene Ontology annotations

The chemical reactions and pathways involving fumarate, the anion of trans-1,2-ethenedicarboxylic acid, the diastereoisomer of maleate. It is a key intermediate in metabolism and is formed in the TCA cycle from succinate and converted into malate.

Identifier: GO:0006106
Synonyms: fumarate metabolism
Parent terms: is a dicarboxylic acid metabolic process
Aspect: biological process
Evidence codes: IBA biological aspect of ancestor; IEA electronic annotation; ISS sequence or structural similarity

Genes annotated directly (4):
- Fum1 (Fumarase 1): involved in, IEA; ISS; IBA
- Fum2 (Fumarase 2): involved in, IEA; ISS; IBA
- Fum3 (Fumarase 3): involved in, IEA; IBA
- Fum4 (Fumarase 4): involved in, IEA; IBA
